Organism: Homo sapiens
Source: Enrichr library OMIM Expanded
Set type: genes associated with a disease
Resource: http://www.omim.org/downloads

Genes (105):
- PTK2 (protein tyrosine kinase 2)
- LAMTOR2 (late endosomal/lysosomal adaptor, MAPK and MTOR activator 2)
- KPNA2 (karyopherin subunit alpha 2)
- AHR (aryl hydrocarbon receptor)
- NHEJ1 (non-homologous end joining factor 1)
- CD79B (CD79b molecule)
- ARNT (aryl hydrocarbon receptor nuclear translocator)
- HNF1B (HNF1 homeobox B)
- DRD1 (dopamine receptor D1)
- AICDA (activation induced cytidine deaminase)
- PRKACA (protein kinase cAMP-activated catalytic subunit alpha)
- FOXN1 (forkhead box N1)
- IQGAP1 (IQ motif containing GTPase activating protein 1)
- IL7R (interleukin 7 receptor)
- RGS18 (regulator of G protein signaling 18)
- CDK1 (cyclin dependent kinase 1)
- PIK3R1 (phosphoinositide-3-kinase regulatory subunit 1)
- LHB (luteinizing hormone subunit beta)
- CEBPA (CCAAT enhancer binding protein alpha)
- GNAS (GNAS complex locus)
- DNMT3B (DNA methyltransferase 3 beta)
- PTPRC (protein tyrosine phosphatase receptor type C)
- DRD2 (dopamine receptor D2)
- SP110 (SP110 nuclear body protein)
- STAT5B (signal transducer and activator of transcription 5B)
- GIPC1 (GIPC PDZ domain containing family member 1)
- TFAP2A (transcription factor AP-2 alpha)
- FUS (FUS DNA/RNA binding protein)
- NHERF1 (NHERF family PDZ scaffold protein 1)
- IL2 (interleukin 2)
- TNFRSF13B (TNF receptor superfamily member 13B)
- CAV1 (caveolin 1)
- CCND1 (cyclin D1)
- ADRB2 (adrenoceptor beta 2)
- APC (APC regulator of Wnt signaling pathway)
- CREBBP (CREB binding lysine acetyltransferase)
- CXCR2 (C-X-C motif chemokine receptor 2)
- EGFR (epidermal growth factor receptor)
- CD3D (CD3 delta subunit of T-cell receptor complex)
- TSHB (thyroid stimulating hormone subunit beta)
- GNAI2 (G protein subunit alpha i2)
- HDAC2 (histone deacetylase 2)
- RAC2 (Rac family small GTPase 2)
- NR2F1 (nuclear receptor subfamily 2 group F member 1)
- CREB1 (cAMP responsive element binding protein 1)
- HNF4A (hepatocyte nuclear factor 4 alpha)
- MEN1 (menin 1)
- CDX2 (caudal type homeobox 2)
- SMAD1 (SMAD family member 1)
- PTPN13 (protein tyrosine phosphatase non-receptor type 13)
- JAK1 (Janus kinase 1)
- TSHR (thyroid stimulating hormone receptor)
- ADCY2 (adenylate cyclase 2)
- UNG (uracil DNA glycosylase)
- POU2F1 (POU class 2 homeobox 1)
- FOS (Fos proto-oncogene, AP-1 transcription factor subunit)
- PNP (purine nucleoside phosphorylase)
- RAG1 (recombination activating 1)
- IGF1R (insulin like growth factor 1 receptor)
- PLAG1 (PLAG1 zinc finger)
- PPP2CA (protein phosphatase 2 catalytic subunit alpha)
- HSP90AA1 (heat shock protein 90 alpha family class A member 1)
- NFKB1 (nuclear factor kappa B subunit 1)
- PTPRK (protein tyrosine phosphatase receptor type K)
- RELA (RELA proto-oncogene, NF-kB subunit)
- NCOR2 (nuclear receptor corepressor 2)
- ARHGEF4 (Rho guanine nucleotide exchange factor 4)
- CD247 (CD247 molecule)
- CD3E (CD3 epsilon subunit of T-cell receptor complex)
- THRA (thyroid hormone receptor alpha)
- CD40 (CD40 molecule)
- IL2RG (interleukin 2 receptor subunit gamma)
- ADCY1 (adenylate cyclase 1)
- HNF1A (HNF1 homeobox A)
- JAK2 (Janus kinase 2)
- AXIN2 (axin 2)
- BUB1 (BUB1 mitotic checkpoint serine/threonine kinase)
- STAT3 (signal transducer and activator of transcription 3)
- GTF2B (general transcription factor IIB)
- ADORA2A (adenosine A2a receptor)
- PTGIR (prostaglandin I2 receptor)
- OPRD1 (opioid receptor delta 1)
- CTBP1 (C-terminal binding protein 1)
- PPARA (peroxisome proliferator activated receptor alpha)
- ADCY5 (adenylate cyclase 5)
- HMGA2 (high mobility group AT-hook 2)
- IKBKG (inhibitor of nuclear factor kappa B kinase regulatory subunit gamma)
- RAG2 (recombination activating 2)
- DCLRE1C (DNA cross-link repair 1C)
- CD40LG (CD40 ligand)
- LHCGR (luteinizing hormone/choriogonadotropin receptor)
- PTPRU (protein tyrosine phosphatase receptor type U)
- CGA (glycoprotein hormones, alpha polypeptide)
- EP300 (EP300 lysine acetyltransferase)
- CSNK2A2 (casein kinase 2 alpha 2)
- VIPR1 (vasoactive intestinal peptide receptor 1)
- AIP (AHR interacting HSP90 co-chaperone)
- CRHR1 (corticotropin releasing hormone receptor 1)
- GNAQ (G protein subunit alpha q)
- CD3G (CD3 gamma subunit of T-cell receptor complex)
- CTNNB1 (catenin beta 1)
- CSNK2A1 (casein kinase 2 alpha 1)
- CAV3 (caveolin 3)
- AKAP13 (A-kinase anchoring protein 13)
- NFKBIA (NFKB inhibitor alpha)

Gene list: immunodeficiency
